Set: HEC151 ENDOMETRIUM
Species: Homo sapiens
Database: Enrichr library Cancer Cell Line Encyclopedia
Set type: genes highly expressed in a cancer cell line relative to other lines
Resource: https://portals.broadinstitute.org/ccle/home

Genes (70):
- ALX3 (ALX homeobox 3)
- APOBEC3F (apolipoprotein B mRNA editing enzyme catalytic subunit 3F)
- ATP11A (ATPase phospholipid transporting 11A)
- ATP1A4 (ATPase Na+/K+ transporting subunit alpha 4)
- ATP4B (ATPase H+/K+ transporting subunit beta)
- BCO1 (beta-carotene oxygenase 1)
- CCDC198 (coiled-coil domain containing 198)
- CT62 (cancer/testis associated 62)
- CYREN (cell cycle regulator of NHEJ)
- DMRTA2 (DMRT like family A2)
- EBI3 (Epstein-Barr virus induced 3)
- EDAR (ectodysplasin A receptor)
- ELOVL3 (ELOVL fatty acid elongase 3)
- ERFE (erythroferrone)
- FATE1 (fetal and adult testis expressed 1)
- FKBP6 (FKBP prolyl isomerase family member 6 (inactive))
- FLJ20712 (uncharacterized FLJ20712)
- GARIN5B (golgi associated RAB2 interactor family member 5B)
- HGFAC (HGF activator)
- IGFN1 (immunoglobulin like and fibronectin type III domain containing 1)
- JSRP1 (junctional sarcoplasmic reticulum protein 1)
- KCNJ16 (potassium inwardly rectifying channel subfamily J member 16)
- KCNJ2 (potassium inwardly rectifying channel subfamily J member 2)
- KCNRG (potassium channel regulator)
- KISS1R (KISS1 receptor)
- LOC100128750
- LOC100128881
- LOC100302650
- LOC100505601
- LOC100505644
- LOC100505735
- LOC100506125
- LOC100506327
- LOC100506405 (uncharacterized LOC100506405)
- LOC100506498
- LOC100507362
- LOC100507672
- LOC440356
- LOC645355
- LRRN4 (leucine rich repeat neuronal 4)
- M1AP (meiosis 1 associated protein)
- MIOX (myo-inositol oxygenase)
- MST1 (macrophage stimulating 1)
- NKX2-8 (NK2 homeobox 8)
- OGFRL1 (opioid growth factor receptor like 1)
- OR51B4 (olfactory receptor family 51 subfamily B member 4)
- OR6W1P (olfactory receptor family 6 subfamily W member 1 pseudogene)
- PAX8 (paired box 8)
- PCDHB3 (protocadherin beta 3)
- PHYHD1 (phytanoyl-CoA dioxygenase domain containing 1)
- PROM1 (prominin 1)
- PRSS55 (serine protease 55)
- RAB12 (RAB12, member RAS oncogene family)
- RFK (riboflavin kinase)
- RLN2 (relaxin 2)
- RNF215 (ring finger protein 215)
- RTRAF (RNA transcription, translation and transport factor)
- SDAD1 (SDA1 domain containing 1)
- SERPINB12 (serpin family B member 12)
- SGPP2 (sphingosine-1-phosphate phosphatase 2)
- SIRPB1 (signal regulatory protein beta 1)
- SLC22A31 (solute carrier family 22 member 31)
- SLC6A12 (solute carrier family 6 member 12)
- SMPDL3B (sphingomyelin phosphodiesterase acid like 3B)
- SPATA8 (spermatogenesis associated 8)
- TEX38 (testis expressed 38)
- TINAG (tubulointerstitial nephritis antigen)
- TLL2 (tolloid like 2)
- UTS2 (urotensin 2)
- ZIC5 (Zic family zinc finger 5)
